GO term: molecular function inhibitor activity
Species: Escherichia coli K-12
Database: Gene Ontology annotations
Description: A molecular function regulator that inhibits or decreases the activity of its target via non-covalent binding that does not result in covalent modification to the target.
Identifier: GO:0140678
Parent terms: is a molecular function regulator activity
Child terms with annotated genes: enzyme inhibitor activity (21); ATPase inhibitor activity (2)
Aspect: molecular function
Evidence codes: IDA direct assay

Genes annotated directly (1):
- clpS (specificity factor for ClpA-ClpP chaperone-protease complex): enables, IDA PMID:12235156

Further genes annotated to more specific terms (21):
iscX, yacG, rraB, rpsT, pliG, ptsH, eco, ymdB, ybcL, rplD, cbpM, yfhM, pmrR, ychF, ivy, sbmC, rraA, ptsN, minC, sgrT, mliC
